Regulator (lncRNA or gene): ZRANB1 (zinc finger RANBP2-type containing 1)
Species: Homo sapiens
Database: LncTarD

Positively regulated targets (1):
- LPAR3 (lysophosphatidic acid receptor 3): Neuropathic pain, ceRNA(miR-24-3p), WNT5a/beta-catenin signaling pathway(+); PMID 32777532
